# increased heart ventricle size

Organism: Mus musculus
Source: Mouse Genome Informatics, Mammalian Phenotype annotations of single-gene genotypes

increased average size of one or both heart ventricles compared to the average for a particular population

Genes whose perturbation gives this phenotype (24):
- Ift172 (intraflagellar transport 172): Ift172<avc1>/Ift172<avc1> PMID:20511334
- Hexim1 (hexamethylene bis-acetamide inducible 1): Hexim1<Gt(XB322)Byg>/Hexim1<Gt(XB322)Byg> PMID:18079413
- Megf8 (multiple EGF-like-domains 8): b2b1702Clo/b2b1702Clo
- Pdc (phosducin): Pdc<tm1Luhe>/Pdc<tm1Luhe> PMID:19959875
- Ctnna3 (catenin alpha 3): Ctnna3<tm1.1Fvr>/Ctnna3<tm1.1Fvr> PMID:22421363
- Eng (endoglin): Eng<tm1Hma>/Eng<tm1Hma> PMID:10625534
- Pdgfrb (platelet derived growth factor receptor, beta polypeptide): Pdgfrb<tm1Sor>/Pdgfrb<tm8Sor> PMID:14624252; Pdgfrb<tm1Sor>/Pdgfrb<tm9Sor> PMID:14624252
- Sema3d (sema domain, immunoglobulin domain (Ig), short basic domain, secreted, (semaphorin) 3D): Sema3d<tm1.1Joe>/Sema3d<tm1.1Joe> PMID:23685842
- Hras (Hras proto-oncogene, GTPase): Hras<tm2Xbr>/Hras<tm2Xbr> PMID:18483625
- Abl1 (Abl proto-oncogene 1, non-receptor tyrosine kinase): Abl1<tm1Mlg>/Abl1<tm1Mlg> PMID:20080568
- Hdp1: Hdp1<Jrt>/Hdp1<+>
- Pcnt (pericentrin (kendrin)): Pcnt<Gt(RRU388)Byg>/Pcnt<Gt(RRU388)Byg> PMID:25220058
- Ergic2 (ERGIC and golgi 2): Ergic2<tm1.1Bcgen>/Ergic2<tm1.1Bcgen> PMID:34994051
- Lpo (lactoperoxidase): Lpo<em1Zlu>/Lpo<em1Zlu> PMID:34127712
- Cert1 (ceramide transporter 1): Cert1<Gt(RRF047)Byg>/Cert1<Gt(RRF047)Byg> PMID:19139267
- Adam17 (a disintegrin and metallopeptidase domain 17): Adam17<tm1.2Wesh>/Adam17<tm1.2Wesh> PMID:24142516
- Tbx2 (T-box 2): Tbx2<tm1Pa>/Tbx2<tm1Pa> PMID:15459098
- Nos3 (nitric oxide synthase 3, endothelial cell): Nos3<tm1Unc>/Nos3<tm1Unc> PMID:12176963
- Ndufs6 (NADH:ubiquinone oxidoreductase core subunit S6): Ndufs6<Gt(AR0138)Wtsi>/Ndufs6<Gt(AR0138)Wtsi> PMID:22474353
- Ergic3 (ERGIC and golgi 3): Ergic3<tm1.1Bcgen>/Ergic3<tm1.1Bcgen> PMID:34994051
- Raf1 (Raf1 proto-oncogene, serine/threonine kinase): Raf1<tm1.1Bgn>/Raf1<+> PMID:21339642
- Nat8f5 (N-acetyltransferase 8 (GCN5-related) family member 5): Nat8f5<b2b1702.1Clo>/Nat8f5<b2b1702.1Clo>
- Igf2r (insulin-like growth factor 2 receptor): Igf2r<tm1.1(IGF2R)Arte>/Igf2r<+> PMID:23468951
- Zdhhc16 (zinc finger, DHHC domain containing 16): Zdhhc16<tm1Goff>/Zdhhc16<tm1Goff> PMID:26644582

Further genes annotated to more specific terms (189):
Abca1, Ada, Adam19, Adamts6, Adora2a, Alpk3, Ap2b1, Aplnr, Apol10b, Arb2a, Arhgap24, Atad5, Atp13a3, Atp1a1, Atp2a2, Atp6ap2, b2b1117.2Clo, b2b1117Clo, b2b1163.2Clo, b2b1163Clo, b2b1200.2Clo, b2b1200Clo, b2b1511.2Clo, b2b1511Clo, b2b1594Clo,
b2b1639Clo, b2b1714Clo, b2b1723Clo, b2b1879Clo, b2b2059Clo, b2b2110.2Clo, b2b2110Clo, b2b2140Clo, b2b2153.1Clo, b2b2153.2Clo, b2b2153Clo, b2b2187.2Clo, b2b2187Clo, b2b227.2Clo, b2b227Clo, b2b2362.2Clo, b2b2362Clo, b2b2696.2Clo, b2b2738Clo, b2b370Clo, b2b383Clo, b2b827Clo, b2b842Clo, b2b904.2Clo, b2b904Clo,
b2b913Clo, b2b918Clo, b2b999Clo, Baz1b, Bmp4, Cacna1c, Casp8, Casq2, Cav1, Cav3, Cavin1, Chga, Chrd, Ckm, Ckmt2, Cnot3, Col11a1, Col1a1, Cox7a1, Csrp3, Ctsl, Cyp2j5, Des, Dnah11, Dnah5,
Dnd1, Dsc2, Eftud2, Egfr, Epo, Erg, Fbn1, Fitm1, Fkbp1b, Fnip1, Foxj1, Fzd8, Gaa, Gata5, Gcdh, Gla, Gngt2, Gucy1a1, Hdac9, Hey2, Hif3a, Hmga1, Hmox1, Hoxa1, hph1,
Hspb8, Ier3, Ins2, Iqcb1, Irx4, Itgb3, Klf15, Klf3, Lama4, Lamp2, Ldb3, Lep, Lepr, Lox, Lrp2, Ltbp4, Man1b1, Map3k12, Mapk7, Mb, Mir503hg, Mlip, Mrgprd, Mthfd2, Mus81,
Mybpc3, Myh10, Myh6, Myl2, Mylk3, Ncor1, Ndst1, Nedd4l, Nexn, Nos1, Nppa, Ntf3, Oxa1l, Pdgfa, Pdlim5, Pfkm, Phc1, Pkd1, Pla2g4a, Plat, Platr4, Pnpla2, Ppp3r1, Prdm15, Prpf8,
Ptpn11, Rai2, Rnf19b, Robo1, Rreb1, Rxfp3, Ryr2, S100a1, Scn2b, Sema3a, Sirt1, Skil, Slc10a2, Slc2a12, Slc6a4, Slc8a1, Slit3, Smtn, Snrk, Sod3, Sos1, Synm, Tal1, Terc, Thbs4,
Timp4, Tnnc1, Tonsl, Trappc10, Trim63, Trpm2, Ttn, Vav2, Vav3, Vdr, Vegfb, Vip, Xlch, Zfp418

Identifier: MP:0008772
Parent terms: is a abnormal heart ventricle size
Child terms with annotated genes: increased heart right ventricle size (92); increased heart left ventricle size (167)
